Organism: Homo sapiens
Source: Enrichr library DisGeNET
Set type: genes associated with a disease
Resource: https://www.disgenet.org

Genes (62):
- ADNP (activity dependent neuroprotector homeobox)
- AHCY (adenosylhomocysteinase)
- ALMS1 (ALMS1 centrosome and basal body associated protein)
- ALPL (alkaline phosphatase, biomineralization associated)
- ARID1A (AT-rich interaction domain 1A)
- ARID1B (AT-rich interaction domain 1B)
- ARID2 (AT-rich interaction domain 2)
- CDH3 (cadherin 3)
- CFAP418 (cilia and flagella associated protein 418)
- COL11A1 (collagen type XI alpha 1 chain)
- COL2A1 (collagen type II alpha 1 chain)
- COL7A1 (collagen type VII alpha 1 chain)
- CTCF (CCCTC-binding factor)
- CTDP1 (CTD phosphatase 1)
- DDB2 (damage specific DNA binding protein 2)
- DPH1 (diphthamide biosynthesis 1)
- EFNB1 (ephrin B1)
- ERCC2 (ERCC excision repair 2, TFIIH core complex helicase subunit)
- ERCC3 (ERCC excision repair 3, TFIIH core complex helicase subunit)
- ERCC4 (ERCC excision repair 4, endonuclease catalytic subunit)
- ERCC5 (ERCC excision repair 5, endonuclease)
- EXT1 (exostosin glycosyltransferase 1)
- EXT2 (exostosin glycosyltransferase 2)
- FGF23 (fibroblast growth factor 23)
- GJB6 (gap junction protein beta 6)
- H19 (H19 imprinted maternally expressed transcript)
- HBB (hemoglobin subunit beta)
- IGF2 (insulin like growth factor 2)
- KANSL1 (KAT8 regulatory NSL complex subunit 1)
- KAT6A (lysine acetyltransferase 6A)
- KCNQ1OT1 (KCNQ1 opposite strand/antisense transcript 1)
- KDM6A (lysine demethylase 6A)
- KMT2D (lysine methyltransferase 2D)
- MAP3K7 (mitogen-activated protein kinase kinase kinase 7)
- MCTP2 (multiple C2 and transmembrane domain containing 2)
- MECP2 (methyl-CpG binding protein 2)
- MFN2 (mitofusin 2)
- MYH3 (myosin heavy chain 3)
- NAA10 (N-alpha-acetyltransferase 10, NatA catalytic subunit)
- NALCN (sodium leak channel, non-selective)
- PGAP1 (post-GPI attachment to proteins inositol deacylase 1)
- PIGT (phosphatidylinositol glycan anchor biosynthesis class T)
- PITX2 (paired like homeodomain 2)
- POF1B (POF1B actin binding protein)
- PRMT7 (protein arginine methyltransferase 7)
- PTDSS1 (phosphatidylserine synthase 1)
- RAI1 (retinoic acid induced 1)
- SHANK3 (SH3 and multiple ankyrin repeat domains 3)
- SMARCA4 (SWI/SNF related BAF chromatin remodeling complex subunit ATPase 4)
- SMARCB1 (SWI/SNF related BAF chromatin remodeling complex subunit B1)
- SMARCE1 (SWI/SNF related BAF chromatin remodeling complex subunit E1)
- SNRPB (small nuclear ribonucleoprotein polypeptides B and B1)
- SON (SON DNA and RNA binding protein)
- SOX11 (SRY-box transcription factor 11)
- SOX18 (SRY-box transcription factor 18)
- TFAP2A (transcription factor AP-2 alpha)
- TNFRSF11A (TNF receptor superfamily member 11a)
- TNFRSF11B (TNF receptor superfamily member 11b)
- USP9X (ubiquitin specific peptidase 9 X-linked)
- XPA (XPA, DNA damage recognition and repair factor)
- XPC (XPC complex subunit, DNA damage recognition and repair factor)
- ZMPSTE24 (zinc metallopeptidase STE24)

Gene set: Abnormality of the dentition
